Organism: Mus musculus
Source: MSigDB 2026.2.Mm, Mammalian Phenotype Ontology

Members (6):
4933434E20Rik B9d2 Cmip Psph Smtn Traf6

Gene list: MP_INTESTINAL_BOWEL_DIVERTICULUM
a pouch or sac protruding from the intestinal or bowel wall
Exact source: MP:0003262
